# gga-miR-181a-3p

Organism: Gallus gallus
Source: miRDB v6.0
Method: targets predicted by MirTarget, scored from 50 to 100; a score above 80 is most likely real

Predicted targets, score 90 to 100 (1):
- CLPX (caseinolytic mitochondrial matrix peptidase chaperone subunit)

Transcript models since retired from RefSeq, score 80 or more (1):
- XM_015292092
